# positive regulation of cholesterol transport

Organism: Canis lupus familiaris
Source: Gene Ontology annotations
Aspect: biological process
Evidence codes: IEA electronic annotation

Any process that activates or increases the frequency, rate or extent of the directed movement of cholesterol into, out of or within a cell, or between cells, by means of some agent such as a transporter or pore.

Genes annotated directly: involved in, IEA (4):
NR1H2, LIPG, ABCB4, ABCA12

Further genes annotated to more specific terms (17):
A0A8I3S7N3 APOE PON1 ABCG4 MPO LDLRAP1 LOC100687983 CAV1 GPS2 SCP2 ABCA5 ZDHHC8 EEPD1 ANXA2 ABCA8 ABCA1 APOA1

Identifier: GO:0032376
Synonyms: up regulation of cholesterol transport; up-regulation of cholesterol transport; upregulation of cholesterol transport
Parent terms: is a positive regulation of sterol transport; is a regulation of cholesterol transport
Regulates: positively regulates cholesterol transport
Child terms with annotated genes: positive regulation of cholesterol efflux (11); positive regulation of intracellular cholesterol transport (5); positive regulation of reverse cholesterol transport (1); positive regulation of cholesterol import (1)
